Organism: Rattus norvegicus
Source: Rat Genome Database disease ontology annotations
Evidence codes: ISO sequence orthology

Genes annotated directly (1):
- Yif1b (Yip1 interacting factor homolog B, membrane trafficking protein): ISO from OMIM; ISO from ClinVar PMID:25741868

Disease: Kaya-Barakat-Masson Syndrome
Identifier: DOID:9003570
Synonyms: KABAMAS
Parent terms: is a Neurodevelopmental Disorders
